# Metaplastic-stem cell, Stomach, Gastric Cancer

Organism: Homo sapiens
Source: CellMarker 2.0
Tissue: Stomach
Condition: Gastric Cancer

Marker genes (3):
- CLDN3 (claudin 3): experiment (PMID 35087207)
- OLFM4 (olfactomedin 4): experiment (PMID 35087207)
- REG1A (regenerating family member 1 alpha): experiment (PMID 35087207)

Papers: Single-cell analysis of gastric pre-cancerous and cancer lesions reveals cell lineage diversity and intratumoral heterogeneity. NPJ precision oncology 2022 (PMID 35087207)
